Organism: Homo sapiens
Source: CellMarker 2.0
Tissue: Blood
Condition: normal

Marker genes (2):
- CD27 (CD27 molecule): experiment (PMID 34260905)
- CD38 (CD38 molecule): experiment (PMID 34260905)

Cell type: Live CD19+ cell, Blood
Papers: CD27−CD38+ B cells accumulated in early HIV infection exhibit transitional profile and promote HIV disease progression. Cell reports 2021 (PMID 34260905)
